embryonic morphogenesis
Macaca mulatta, Gene Ontology annotations

The process in which anatomical structures are generated and organized during the embryonic phase. The embryonic phase begins with zygote formation. The end of the embryonic phase is organism-specific. For example, it would be at birth for mammals, larval hatching for insects and seed dormancy in plants.

Identifier: GO:0048598
Synonyms: embryonic anatomical structure morphogenesis
Parent terms: is a anatomical structure morphogenesis; part of embryo development
Child terms with annotated genes: lens placode formation (1); auditory receptor cell morphogenesis (6); embryonic heart tube morphogenesis (28); pericardium morphogenesis (5); optic vesicle morphogenesis (1); gastrulation (68); embryonic body morphogenesis (2); morphogenesis of embryonic epithelium (35); midbrain-hindbrain boundary morphogenesis (1); initiation of neural tube closure (1); otolith morphogenesis (3); embryonic appendage morphogenesis (25); embryonic nail plate morphogenesis (2); inner ear morphogenesis (29); outer ear morphogenesis (2); middle ear morphogenesis (4); embryonic digit morphogenesis (15); embryonic organ morphogenesis (108); embryonic ectodermal digestive tract morphogenesis (1); embryonic hindgut morphogenesis (1); embryonic neurocranium morphogenesis (2); embryonic viscerocranium morphogenesis (3); semicircular canal morphogenesis (3); epiboly involved in gastrulation with mouth forming second (1); convergent extension involved in gastrulation (1); embryonic retina morphogenesis in camera-type eye (6); vestibular receptor cell morphogenesis (1); embryonic placenta morphogenesis (2); labyrinthine layer morphogenesis (1); mesodermal to mesenchymal transition involved in gastrulation (1); olfactory placode morphogenesis (2); cochlea morphogenesis (10)
Aspect: biological process
Evidence codes: IBA biological aspect of ancestor; IEA electronic annotation

Genes annotated directly: involved in, IEA (6):
- FLRT3 (fibronectin leucine rich transmembrane protein 3)
- TMED2 (transmembrane p24 trafficking protein 2)
- HTR2B (5-hydroxytryptamine receptor 2B)
- TSLIG2 (tRNA splicing ligase complex subunit 2)
- ITGA4 (integrin subunit alpha 4)
- MEGF8 (multiple EGF like domains 8)

Genes annotated directly: involved in, IBA (5):
- EYA4 (EYA transcriptional coactivator and phosphatase 4)
- MSX2 (msh homeobox 2)
- ROCK1 (Rho associated coiled-coil containing protein kinase 1)
- ROCK2 (Rho associated coiled-coil containing protein kinase 2)
- MSX1 (msh homeobox 1)

Further genes annotated to more specific terms (213):
HOXB4, HOXA3, INTU, FOXC1, PITX1, IRX3, HOXC9, GATA4, SIX3, INHBA, MTHFD1, NECTIN3, MSGN1, DNAAF1, NOTCH2, BMP7, DUSP1, ZIC3, MMP8, EYA1, DVL1, MFAP5, PLS1, SOX9, LRP2,
LRIG1, DEAF1, HES1, HOXD3, TBX5, SOD1, NEUROG1, GSC, SMAD2, RBP4, PTCH1, ATP8A2, SIX2, FBN2, HIPK2, SNAI1, HOXD9, DACT1, FOXH1, ITGB1, SOX11, DLL1, PDGFRA, KDM6B, TBX3,
STRA6, OTOP1, HIPK1, PPP1R35, TBX19, NIPBL, FN1, PHACTR4, HOXD11, SP9, GATA3, NEUROD1, COL11A1, COL12A1, ITGB4, CCDC39, IRX1, NR4A3, SEMA4C, FGFR2, DYNC2I1, TH, TGFB1, CTNNB1, ENG,
PLXNB2, BRD3, HOXB9, COL2A1, ZNF281, APLNR, SOBP, ITGA3, HOXC11, POU3F4, ITGAV, DUSP4, SETD2, VTN, HOXA11, SALL1, MYO3B, TMIE, CRB2, IRX5, PROX1, SHH, TBX4, RTF1, A0A1D5QGH4,
ATP6V1B1, EFEMP1, FZD5, HES5, TRAF6, NOTCH1, SPARC, FOXF2, LAMA3, ACVR1, TAF10, ITGB3, KDF1, LHX1, ITGA8, RALA, HPN, A0A1D5QN46, PALS1, BCL10, MMP15, MTHFD1L, IGF2, IHH, HDAC1,
SOX17, NOG, VASP, MMP14, TASOR, ATOH8, TMEM107, LAMB3, KCNQ1, ITGB5, SIX4, SMO, NPHP3, DUSP5, MAP3K20, CLRN2, FBN1, NODAL, MFAP2, MMP2, COL8A1, ID2, EOMES, DSCAML1, AHDC1,
VANGL2, TBX18, MMP9, ASB2, EPHB2, MESP1, ITGA5, PAF1, TBXT, MIXL1, OSR1, CTR9, CDC73, SIX1, DUSP2, ITGA2, MESP2, PROX2, HMGA2, LAMB1, COL6A1, GREM2, NECTIN1, FUZ, CACNA1C,
COL4A2, ITGB2, HOXA4, ECE1, HOXC4, WNT7A, A0A5F8A5A0, ITGA7, HOXA1, FOLR1, GRHL3, TPRN, KDM2B, AFF3, PKD2, LMBRD1, DLL4, LEO1, WHRN, EIF4A3, FOXF1, TTC39C, WDPCP, TBX2, GREM1,
TGFB2, BMP4, PRICKLE1, EDNRA, TGFBR2, TIFAB, IRX2, MYO6, TBX20, DVL2, RYR2, CHD7, DNAAF19
